Organism: Xenopus tropicalis
Source: Gene Ontology annotations
Aspect: biological process
Evidence codes: IBA biological aspect of ancestor

Genes annotated directly (1):
- daam2 (dishevelled associated activator of morphogenesis 2): involved in, IBA

GO term: negative regulation of oligodendrocyte differentiation
Any process that stops, prevents, or reduces the frequency, rate or extent of oligodendrocyte differentiation.
Identifier: GO:0048715
Synonyms: down regulation of oligodendrocyte differentiation; down-regulation of oligodendrocyte differentiation; downregulation of oligodendrocyte differentiation
Parent terms: is a negative regulation of glial cell differentiation; is a regulation of oligodendrocyte differentiation
Regulates: negatively regulates oligodendrocyte differentiation
